Therapeutic Target Database, clinical trial target

Drugs by highest clinical status
Phase 2: NTO-1151 (modulator); Ranpirnase (modulator)
Phase 1: MazF gene therapy (modulator)
Terminated: AS-1406 (modulator)


Target: Ribonuclease (RNase)
